Organism: Bos taurus
Source: Gene Ontology annotations
Aspect: biological process
Evidence codes: IBA biological aspect of ancestor; IEA electronic annotation; ISS sequence or structural similarity

Genes annotated directly (4):
- ADA (adenosine deaminase): involved in, IBA
- ADRB1 (adrenoceptor beta 1): involved in, IEA; ISS
- PTGDS (prostaglandin D2 synthase): involved in, ISS
- FXR1 (FMR1 autosomal homolog 1): involved in, IEA; ISS

Further genes annotated to more specific terms (1):
- PARP1 (poly(ADP-ribose) polymerase 1)

GO term: regulation of circadian sleep/wake cycle, sleep
Any process that modulates the frequency, rate or extent of sleep; a readily reversible state of reduced awareness and metabolic activity that occurs periodically in many animals.
Identifier: GO:0045187
Synonyms: regulation of sleep
Parent terms: is a regulation of circadian sleep/wake cycle
Regulates: regulates circadian sleep/wake cycle, sleep
Child terms with annotated genes: regulation of circadian sleep/wake cycle, non-REM sleep (1)
